Disease: Hypoventilation
Species: Homo sapiens
Database: Rat Genome Database disease ontology annotations
Description: A reduction in the amount of air entering the pulmonary alveoli.
Identifier: DOID:9003671
Synonyms: Hypoventilations
Parent terms: is a respiratory failure; is a Respiratory Signs and Symptoms
Child terms with annotated genes: Perry syndrome (2); congenital central hypoventilation syndrome (8)
Evidence codes: EXP inferred from experiment; IAGP association of genotype and phenotype; IEP expression pattern

Genes annotated directly (10):
- XIAP (X-linked inhibitor of apoptosis): IAGP from ClinVar PMID:19398375
- KLHL40 (kelch like family member 40): IAGP from ClinVar PMID:23746549
- SURF1 (SURF1 cytochrome c oxidase assembly factor): IAGP from ClinVar PMID:28492532
- LAS1L (LAS1 like ribosome biogenesis factor): IAGP from ClinVar
- LEP (leptin): IEP PMID:16179823
- PMPCA (peptidase, mitochondrial processing subunit alpha): IAGP from ClinVar
- ARID1B (AT-rich interaction domain 1B): IAGP from ClinVar
- PHOX2B (paired like homeobox 2B): IAGP PMID:12640453; IAGP PMID:14566559
- CCL5 (C-C motif chemokine ligand 5): IEP PMID:19701463
- DCTN1 (dynactin subunit 1): EXP from CTD PMID:19136952

Further genes annotated to more specific terms (8):
- BDNF (brain derived neurotrophic factor)
- EDN3 (endothelin 3)
- GDNF (glial cell derived neurotrophic factor)
- LBX1 (ladybird homeobox 1)
- MYO1H (myosin IH)
- RET (ret proto-oncogene)
- TARDBP (TAR DNA binding protein)
- TLX3 (T cell leukemia homeobox 3)
